# mucopolysaccharidosis

Organism: Xenopus tropicalis
Source: Alliance of Genome Resources disease annotations
Evidence codes: IEA electronic annotation

A lysosomal storage disease that involves the accumulation of glycosaminoglycans in the tissues and their excretion in the urine.

Associated genes (5):
- arsg (arylsulfatase G): implicated via orthology, IEA based on Arsg (Mmu)
- gusb (glucuronidase beta): marker via orthology, IEA based on Gusb (Rno)
- hyal1 (hyaluronidase 1): implicated via orthology, IEA based on HYAL1 (Hsa)
- naglu (N-acetylglucosaminidase, alpha): implicated via orthology, IEA based on K09E4.4 (Cel)
- vps33a (VPS33A, CORVET/HOPS core subunit): implicated via orthology, IEA based on VPS33A (Hsa)

Further genes annotated to more specific terms (14):
glb1, arsk, idua, galns, sgsh, hgsnatl, hgsnat, adamts5, coasy, gns, ids, tnf, arsb, tnfsf11

Identifier: DOID:12798
Synonyms: mucopolysaccharidoses
Parent terms: is a carbohydrate metabolic disorder; is a mucinoses; is a lysosomal storage disease
Child terms with annotated genes: mucopolysaccharidosis IX (1); mucopolysaccharidosis X (1); mucopolysaccharidosis II (1); mucopolysaccharidosis VI (4); mucopolysaccharidosis III (6); mucopolysaccharidosis I (1); mucopolysaccharidosis type VII (1); mucopolysaccharidosis IV (2)
